Organism: Danio rerio
Source: Gene Ontology annotations
Aspect: biological process
Evidence codes: IBA biological aspect of ancestor; IEA electronic annotation

Genes annotated directly (2):
- pacsin1b (protein kinase C and casein kinase substrate in neurons 1b): involved in, IEA; IBA
- pacsin2 (protein kinase C and casein kinase substrate in neurons 2): involved in, IEA; IBA

Genes annotated directly: involved in, IBA (7):
si:ch211-51c14.1, snx9b, trip10a, snx18a, pacsin1a, snx9a, fnbp1a

GO term: plasma membrane tubulation
A membrane tubulation process occurring in a plasma membrane.
Identifier: GO:0097320
Parent terms: is a plasma membrane organization
